# GOBP_DATP_METABOLIC_PROCESS

Organism: Mus musculus
Source: MSigDB 2026.2.Mm, GO biological process

dATP metabolic process

Members (6):
- Ada (adenosine deaminase)
- Adk (adenosine kinase)
- Ak3 (adenylate kinase 3)
- Guk1 (guanylate kinase 1)
- Oga (O-GlcNAcase)
- Samhd1 (SAM domain and HD domain, 1)

Exact source: GO:0046060
